increased galactose-specific flocculation
Schizosaccharomyces pombe, PomBase single-locus phenotype annotations

A cell population phenotype that reflects increased occurrence of galactose-specific flocculation. Galactose-specific flocculation is the non-sexual aggregation of single cells, mediated by the binding of cell wall proteins on one cell to galactose residues on the other.

Identifier: FYPO:0003335
Synonyms: flocculating cells, galactose-specific
Parent terms: is a increased flocculation

Genes whose perturbation gives this phenotype (14):
- adn2 (transcription factor): adn2+ (wild_type, Overexpression, cell growth assay) PMID:23236291
- adn3 (transcription factor Adn3): adn3+ (wild_type, Overexpression, cell growth assay) PMID:23236291
- fio1 (Fe transporter/Cu oxidase Fio1): fio1+ (wild_type, Overexpression, microscopy) PMID:29878109
- fip1 (Fe permease Fip1): fip1+ (wild_type, Overexpression, microscopy) PMID:29878109
- frp2 (ferric-chelate reductase Frp2): frp2+ (wild_type, Overexpression, microscopy) PMID:29878109
- gsf1 (protein gsf1): gsf1-AAD-1 (unknown, Not assayed or wild type, Other) PMID:9973368; gsf1delta (deletion, cell growth assay) PMID:23311928; gsf1delta (deletion, cell growth assay) PMID:23236291
- mbx2 (MADS-box transcription factor): mbx2+ (wild_type, Overexpression, cell growth assay) PMID:22180499; mbx2+ (wild_type, Overexpression, cell growth assay) PMID:23236291
- ppr10 (protein Ppr10): ppr10delta (deletion, microscopy) PMID:29878109; ppr10deltaPPR (partial_amino_acid_deletion, Not assayed or wild type, Other) PMID:28334955
- ppr3 (PPR repeat-containing protein Ppr3): ppr3delta (deletion, microscopy) PMID:29878109
- ppr4 (translation regulator Ppr4): ppr4delta (deletion, microscopy) PMID:29878109
- ppr6 (PPR-repeat protein ppr6): ppr6delta (deletion, microscopy) PMID:29878109
- shu1 (protein Shu1): shu1+ (wild_type, Overexpression, microscopy) PMID:29878109
- sid2 (serine/threonine protein kinase (NDR family) Sid2): sid2+ (wild_type, Overexpression, microscopy) PMID:29878109
- str1 (siderophore-Fe(3+) transporter Str1): str1+ (wild_type, Overexpression, microscopy) PMID:29878109
